Organism: Rattus norvegicus
Source: miEAA, KEGG mature

microRNAs (4):
rno-miR-124-3p, rno-miR-21-3p, rno-miR-221-5p, rno-miR-29b-3p

microRNA set: Cell adhesion molecules
